# HOXA13 (homeobox A13)

Organism: Homo sapiens
Source: ChEA3 tissue library, pancreas
Content: genes co-expressed with the factor in samples of this tissue

Co-expressed genes (300):
LRP5, DUSP5P1, IGFBP1, SSTR5, FOXL2, ADRA1D, PLCD3, TOR4A, PDPK2P, ESPNL, BMP7, FRMD8, AHRR, SLC1A5, SLCO4A1, PLA2R1, RXFP4, R3HDML, C1orf226, PCNX3, TNFSF15, MTCYBP16, FOXL2NB, DDX11, HTR1D,
SLAMF6P1, FOXL1, PCSK6, C1QTNF8, SIGLEC16, ADM2, EN2, ADGRE5, HS3ST1, HOXB6, CLUH, EVPL, TOP1MT, HPCAL1, RP11-762B21.5, TNRC18, RP11-343C2.10, CLIP2, CDC42EP2, AKAP1, UGT1A10, TRERF1, RIN1, ADAMTSL5, BCAN,
SLC20A1, PARP4P1, LHX1, ABCD1, SPTBN2, TRABD2A, CLMP, GGTLC5P, SHH, C1orf94, CPT1A, HFE, ARRB1, PLCB3, MGAT4B, SNORC, PLBD1, ZNF696, RP11-474N8.9, CTSA, CCNO, H3-4, ARAP1, PLPP2, GGT4P,
UNC93B1, LRFN4, DNAAF5, GGT1, ELFN2, LGR6, BCRP4, OR2AL1P, SLC52A2, SLC35E4, NGEF, SPATA25, PAX8, MYBBP1A, APLP2, RP11-424M22.1, ZNF341, RP13-122B23.9, GRIN2D, CRLF2, OMP, ITGB5, SLC15A1, TPCN1, SLC6A9,
NLRX1, C11orf68, MYO1A, CPNE7, ZIC2, CTC-281F24.5, CHPF, ADRA1B, SNX8, NR1H3, PC, SOCS5P4, PYGB, PNPLA6, FAM53A, TRIOBP, TGFBR2, DPP9, MEPCE, NCLN, NOP2, PELP1, TMT1B, HIGD1AP6, SULF2,
PLEC, RP11-10K17.3, HOXA10, VIPR1, MUS81, CST1, PITPNM1, RP11-565P22.6, CORO1B, ATG2A, EPHA2, YRDCP2, BMP4, RPE65, CEP250, RP11-417J1.3, GPR39, ITGB4, GLB1L2, OR6L1P, GPA33, ACSL5, HOXB5, EDAR, LGR5,
SART1, PHB1P5, NDUFV1, TOX2, AMIGO2, UGT1A13P, CREB3L3, NOS1AP, BCL9L, MKI67, OSR2, PYCR1, DNMBP, KB-1269D1.8, ENTPD5, ADAMTS15, MAP3K11, FHL2, PCK2, QPCTL, HLA-DRB6, STRA6, DRD1, CACNG6, ATAD3A,
CHAF1A, TAS1R3, GREB1L, ZIC5, OPLAH, MORC2, RP11-736N17.11, MISP, NUMA1, HRH1, PPRC1, SIPA1, INPPL1, TBX15, TLR6, SH3RF2, NCOR2, ZFP41, CLRN3, ZNRF2P1, CYP2S1, INTS1, PEX10, SHMT2, WNT7B,
TCOF1, HOXA11, OSBPL1A, SIGMAR1, PLOD3, FAM187B, NDE1, WNK4, TIMM44, RAVER1, ESRRA, ORAI1, ACKR4, ACTMAP, DASS-397D15.4, DND1P1, RP11-677M14.6, MAP1S, MTATP6P26, RP11-345P4.6, COL17A1, DHX37, CTD-2228K2.1, AL357140.1, CENPF,
SHISA2, MCIDAS, MYADML2, TAF4, CST4, RELA, LTBP3, DDX54, SBF1, LTBR, CPTP, EN1, TAS2R38, ANKRD13B, CHERP, AHNAK2, PFAS, WDR27, IQSEC2, BTN2A3P, DNTTIP1, KIF7, RP11-536P16.5, RHBDF1, OBSCN,
CHAC1, DDX27, HOXC8, CCHCR1, ZBTB45P1, CALML6, RCE1, CELSR1, SLC15A3, ANK1, RP11-552F3.12, EGFR, NAGPA, BOP1, TTLL12, SNAPC2, GGT3P, GNL3L, FAM234A, RP11-241M13.2, NECAB3, SLC4A2, SLC6A20, GPER1, PRSS51,
AK3P5, PDCD11, TYSND1, PUS1, RP11-253I19.4, ETV4, NACC1, NFRKB, BRAT1, EFNA2, ENTREP3, TBL3, SLC35F6, DVL1, HLA-U, SAMD1, YDJC, ERAP2, HOXB7, ZDHHC8BP, AP5B1, PEX14, AC254788.1, HOXB3, ZNF598
